GO Molecular Function Annotations 2023
Organism: Homo sapiens
Source: Harmonizome
curated annotations of genes with molecular functions

## cholesterol 25-hydroxylase activity
Catalysis of the reaction: AH(2) + cholesterol + O(2) = 25-hydroxycholesterol + A + H(2)O. (Gene Ontology, GO_0001567)
Genes: CH25H

## second spliceosomal transesterification activity
Catalysis of the second transesterification reaction of spliceosomal mRNA splicing. Ligation of the two exons occurs via a transesterification reaction where the free 3'-hydroxyl group of the 5' exon is the nucleophile attacking the 3' splice site. Non-expressed sequences are now detached from the exons. In cis splicing, the intron is in a lariat structure. (Gene Ontology, GO_0000386)
Genes: PRPF18, SLU7

## GTP cyclohydrolase activity
Catalysis of the hydrolysis of the imidazole ring of GTP, releasing formate. Two C-N bonds are hydrolyzed and the pentase unit is isomerized. (Gene Ontology, GO_0003933)
Genes: GCH1

## kainate selective glutamate receptor activity
An ionotropic glutamate receptor activity that exhibits fast gating by glutamate, acts by opening a cation channel permeable to sodium and potassium, and for which kainate is an agonist. (Gene Ontology, GO_0015277)
Genes: GRIK1, GRIK2, GRIK3, GRIK4, GRIK5

## aminoacyl-tRNA hydrolase activity
Catalysis of the reaction: N-substituted aminoacyl-tRNA + H2O = N-substituted amino acid + tRNA. (Gene Ontology, GO_0004045)
Genes: ETF1, MRPL58, PTRH1, PTRH2

## extracellularly glutamate-gated chloride channel activity
Genes: SLC1A7

## calcitonin binding
Interacting selectively and non-covalently with calcitonin, a peptide hormone responsible for reducing serum calcium levels by inhibiting osteoclastic bone reabsorption and promoting renal calcium excretion. It is synthesized and released by the C cells of the thyroid. (Gene Ontology, GO_0032841)
Genes: CALCR

## morphine receptor activity
Combining with morphine (17-methyl-7,8-didehydro-4,5alpha-epoxymorphinan-3,6alpha-diol), and transmitting the signal across the membrane by activating an associated G-protein. (Gene Ontology, GO_0038047)
Genes: OPRM1

## anandamide 11,12 epoxidase activity
Genes: CYP2B6, CYP2D7

## N-acetyllactosaminide 3-alpha-galactosyltransferase activity
Genes: A3GALT2

## ornithine-oxo-acid transaminase activity
Catalysis of the reaction: L-ornithine + a 2-oxo acid = L-glutamate 5-semialdehyde + an L-amino acid. (Gene Ontology, GO_0004587)
Genes: OAT

## 3 iron, 4 sulfur cluster binding
Interacting selectively and non-covalently with a 3 iron, 4 sulfur (3Fe-4S) cluster; this cluster consists of three iron atoms, with the inorganic sulfur atoms found between the irons and acting as bridging ligands. It is essentially a 4Fe-4S cluster with one iron missing. (Gene Ontology, GO_0051538)
Genes: ACO1, SDHB

## CD40 receptor binding
Interacting selectively and non-covalently with CD40, a receptor found on the surface of all B-lymphocytes. (Gene Ontology, GO_0005174)
Genes: CD40LG, TRAF2

## 5,10-methylenetetrahydrofolate-dependent methyltransferase activity
Catalysis of the transfer of a methyl group to an acceptor molecule; dependent on the presence of 5,10-methylenetetrahydrofolate. (Gene Ontology, GO_0042083)
Genes: TYMS

## NADPH:quinone reductase activity
Catalysis of the reaction: NADPH + H+ + quinone = NADP+ + semiquinone. (Gene Ontology, GO_0003960)
Genes: ADH4, CRYZ, CRYZL1, TP53I3

## ketoreductase activity
Catalysis of the reduction of a ketone group to form the corresponding alcohol. (Gene Ontology, GO_0045703)
Genes: AKR1C3

## UTP-monosaccharide-1-phosphate uridylyltransferase activity
Catalysis of the reaction: UTP + a monosaccharide 1-phosphate = diphosphate + UDP-monosaccharide. (Gene Ontology, GO_0051748)
Genes: UGP2

## ISG15-specific peptidase activity
Catalysis of the hydrolysis of ISG15, a small ubiquitin-related modifier, from previously modified substrates. (Gene Ontology, GO_0019785)
Genes: USP18, USP43

## parathyroid hormone receptor activity
Combining with parathyroid hormone to initiate a change in cell activity. (Gene Ontology, GO_0004991)
Genes: PTH1R, PTH2R

## tRNA 2'-O-methyltransferase activity
Genes: FTSJ1

## nitric-oxide synthase activity
Catalysis of the reaction: L-arginine + n NADPH + n H+ + m O2 = citrulline + nitric oxide + n NADP+. (Gene Ontology, GO_0004517)
Genes: NOS1, NOS2, NOS3

## dynorphin receptor activity
Combining with a dynorphin peptide, and transmitting the signal across the membrane by activating an associated G-protein. Dynorphin is any opioid peptide that is generated by cleavage of the precursor protein prodynorphin. (Gene Ontology, GO_0038048)
Genes: OPRK1

## phosphoribosylaminoimidazolecarboxamide formyltransferase activity
Catalysis of the reaction: 10-formyltetrahydrofolate + 5'-phosphoribosyl-5-amino-4-imidazolecarboxamide = tetrahydrofolate + 5'-phosphoribosyl-5-formamido-4-imidazolecarboxamide. (Gene Ontology, GO_0004643)
Genes: ATIC

## peroxidase inhibitor activity
Interacts with, and stops, prevents or reduces the activity of a peroxidase. (Gene Ontology, GO_0036479)
Genes: LRRK2

## amine sulfotransferase activity
Genes: SULT1A3

## chemokine (C-C motif) ligand 21 binding
Interacting selectively and non-covalently with chemokine (C-C motif) ligand 21. (Gene Ontology, GO_0035758)
Genes: CCR7

## orexin receptor binding
Interacting selectively and non-covalently with the hypocretin receptor. (Gene Ontology, GO_0042324)
Genes: HCRT

## polymeric immunoglobulin receptor activity
Combining with a J-chain-containing polymeric immunoglobulin of the IgA or IgM isotypes via the Fc region, and transmitting the signal from one side of the membrane to the other to initiate a change in cell activity. (Gene Ontology, GO_0001792)
Genes: PIGR

## crotonyl-CoA hydratase activity
Genes: CDYL

## phospholipase D activity
Catalysis of the reaction: a phosphatidylcholine + H2O = choline + a phosphatidate. (Gene Ontology, GO_0004630)
Genes: GPLD1, PLD1, PLD2, PLD3, PLD4, SACK1B

